Organism: Homo sapiens
Source: MSigDB 2026.2.Hs, Human Phenotype Ontology

Members (13):
- RECQL4 (RecQ like helicase 4)
- DHRS3 (dehydrogenase/reductase 3)
- MSX2 (msh homeobox 2)
- SCUBE3 (signal peptide, CUB domain and EGF like domain containing 3)
- TCF12 (transcription factor 12)
- ERF (ETS2 repressor factor)
- FGFR2 (fibroblast growth factor receptor 2)
- FGFR1 (fibroblast growth factor receptor 1)
- SMO (smoothened, frizzled class receptor)
- AMOTL1 (angiomotin like 1)
- AHDC1 (AT-hook DNA binding motif containing 1)
- ZIC1 (Zic family zinc finger 1)
- H4C9 (H4 clustered histone 9)

Gene list: HP_BICORONAL_SYNOSTOSIS
Bicoronal synostosis. Synostosis affecting the right and the left coronal suture. [https://orcid.org/0000-0002-2972-5481]
Exact source: HP:0011318
